S-3APG
Homo sapiens, Probes & Drugs

Targets (17):
- CCL3 (C-C motif chemokine ligand 3): biochemical pActivity 6.64
- CRBN (cereblon): binding agent, inhibitor; biochemical pActivity 5.92; cellular pActivity 6.92
- CSF2 (colony stimulating factor 2): biochemical pActivity 5.82
- CUL4A (cullin 4A): inhibitor; drug target
- DDB1 (damage specific DNA binding protein 1): biochemical pActivity 6.4; cellular pActivity 8.05
- GAPC: biochemical pActivity 5.54; cellular pActivity 5.54
- IKZF1 (IKAROS family zinc finger 1): cellular pActivity 7.62
- IKZF3 (IKAROS family zinc finger 3): cellular pActivity 7.7
- IL1B (interleukin 1 beta): biochemical pActivity 7.33; cellular pActivity 7.33
- IL6 (interleukin 6): biochemical pActivity 7.23
- MDC1 (mediator of DNA damage checkpoint 1): biochemical pActivity 7.51
- MGR_0879: biochemical pActivity 6.1
- PTGS2 (prostaglandin-endoperoxide synthase 2): inhibitor
- RBX1 (ring-box 1): inhibitor; drug target
- TBXA2R (thromboxane A2 receptor): cellular pActivity 4.57
- TNF (tumor necrosis factor): inhibitor; biochemical pActivity 7.48; cellular pActivity 7.48
- TP53RK (TP53 regulating kinase): biochemical pActivity 5.28
